GO term: RNA polymerase II complex binding
Species: Schizosaccharomyces pombe
Database: Gene Ontology annotations
Description: Binding to an RNA polymerase II core enzyme, a multisubunit eukaryotic nuclear RNA polymerase typically composed of twelve subunits.
Identifier: GO:0000993
Synonyms: RNA polymerase II core binding; RNAP II core binding
Parent terms: is a RNA polymerase core enzyme binding
Child terms with annotated genes: RNA polymerase II general transcription initiation factor binding (2); RNA polymerase II C-terminal domain binding (7)
Aspect: molecular function
Evidence codes: IBA biological aspect of ancestor; IEA electronic annotation; NAS non-traceable author statement

Genes annotated directly (1):
- pcf11 (cleavage and polyadenylation specificity factor): enables, IEA; IBA

Genes annotated directly: enables, IBA (6):
SPOM_SPAC1B3.02C, rhn1, spt4, cdc73, tpr1, paf1

Complexes and other annotated entities (1):
- PAF1 complex: enables, NAS PMID:25972440

Further genes annotated to more specific terms (7):
- ceg1 (mRNA guanylyltransferase Ceg1)
- prf1 (RNA polymerase II-associated Paf1 complex protein)
- seb1 (poly(A)site selection protein Seb1)
- pct1 (RNA 5'-triphosphatase)
- leo1 (RNA polymerase II-associated Paf1 complex protein Leo1)
- tfg1 (transcription factor TFIIF complex alpha subunit Tfg1)
- tfa2 (transcription factor TFIIE subunit Tfa2)
